# ATC Code A14A

Organism: Homo sapiens
Source: Enrichr library MAGMA Drugs and Diseases
Set type: genes mapped to variants associated with a trait
Resource: https://github.com/nybell/drugsets/tree/main/DATA/GENESETS

Genes (50):
ABCG2, AR, BAX, BIRC5, CCN2, CYP3A4, ESR1, ESR2, G6PD, GABRA1, GABRA2, GABRA3, GABRA4, GABRA5, GABRA6, GABRB1, GABRB2, GABRB3, GABRD, GABRE, GABRG1, GABRG2, GABRG3, GABRP, GABRQ,
GAL, GFAP, GRIN1, GRIN2A, GRIN2B, GRIN2C, GRIN2D, GRIN3A, GRIN3B, HSD17B1, IL2, IRS1, MAPK3, NOS1, NR1I2, NR1I3, PIK3CA, PIK3CB, PPARA, SIGMAR1, SLC2A4, SULT2A1, SULT2B1, TARDBP, TH
